increased diameter of ulna
Mus musculus, Mouse Genome Informatics, Mammalian Phenotype annotations of single-gene genotypes

increased width of the cross-sectional distance that extends from one lateral edge of the ulna, through its center and to the opposite lateral edge

Identifier: MP:0008163
Synonyms: increased outer diameter of ulna; increased periosteal diameter of ulna; thick ulna
Parent terms: is a abnormal ulna morphology; is a increased diameter of long bones

Genes whose perturbation gives this phenotype (5):
- Hoxa11 (homeobox A11): Hoxa11<tm1Mrc>/Hoxa11<tm1Mrc> PMID:12217321
- Col2a1 (collagen, type II, alpha 1): Col2a1<mc13>/Col2a1<mc13> PMID:25541700
- Fgf9 (fibroblast growth factor 9): Fgf9<Eks>/Fgf9<Eks> PMID:12140681
- Gli3 (GLI-Kruppel family member GLI3): Gli3<Xt-J>/Gli3<Xt-J> PMID:9006072
- Pkdcc (protein kinase domain containing, cytoplasmic): Pkdcc<tm1.1Mask>/Pkdcc<tm1.1Mask> PMID:19465597
